Organism: Homo sapiens
Source: Harmonizome
Gene-phenotype associations sourced from curated repositories, GWAS catalogues, animal models and the scientific literature

FYN, PHEX, TRIM26 (Anger)
NIPBL, SRRM4, TTPA (Dysacusis)
SCN5A (Preterm Contractions)
ABAT, CHST14, KANSL1, LETM1, MECP2, RRM2B (Floppy Muscles)
GLRX5, SLC11A2, SLC25A38, STEAP3, UMPS (Hypochromatism)
NUP107 (Light Complexion)
AGBL2, CADM2, DENND1A, DLST, MADD, YLPM1 (Nervousness)
NBEAL2, NR3C1 (Unrest)
PAX8 (Vasitis)
PIGN (Prominent Tragus)
SERPINB7 (Maceration)
PON1 (Unwell)
ATP13A2, COL12A1, MECP2, POLG, SLC18A2, TK2 (Stooped Posture)
ASL, ASS1, CPS1, OTC, SLC25A15 (Protein Avoidance)
NDP (Intraretinal Exudate; Retinal exudate within the retinal tissue itself. (Human Phenotype Ontology, HP_0007989))
HFE (Prphyria)
ATP7A, MAGEL2 (Humerus Varus)
FTO, PDGFRL, TBCE, TFAP2B (Adiposity; disease cluster belonging to disease group metabolic (Genetic Association Database))
OXT (Hypertonia; A condition in which there is increased muscle tone so that arms or legs, for example, are stiff and difficult to move. (Human Phenotype Ontology, HP_0001276))
NIPBL, SRRM4, TTPA (Paracousis)
HCRTR1 (Pulpalgia)
BCHE (Lockjaw)
ECEL1, FBN2, TNNI2 (Arthrogryposis; Persistent flexure or contracture of a joint. (Dorland, 27th ed) (Experimental Factor Ontology, EFO_0003857))
GPC1 (Atresia)
APOE, CAPS2, CHORDC1, KITLG, SMARCA1 (Illusions)
BDNF, MMP9 (Mania Acute)
CARD16 (Trembling)
SCGB1A1 (Chronic Wheezing)
F2, F5, PLAT (Embolism)
ASXL1, KCTD7, KLHL7, RBM8A (Nevus)

Collection: DisGeNET Gene-Phenotype Associations
